Set: mmu-miR-468-3p
Species: Mus musculus
Database: Enrichr library miRTarBase 2017
Set type: experimentally supported targets of a microRNA
Resource: http://mirtarbase.mbc.nctu.edu.tw/

Genes (9):
- Ehbp1 (EH domain binding protein 1)
- Hells (helicase, lymphoid specific)
- Il10rb (interleukin 10 receptor, beta)
- Rai1 (retinoic acid induced 1)
- Slc35d2 (solute carrier family 35, member D2)
- Tapt1 (transmembrane anterior posterior transformation 1)
- Utp6 (UTP6 small subunit processome component)
- Xiap (X-linked inhibitor of apoptosis)
- Zfp128 (zinc finger protein 128)
